Organism: Homo sapiens
Source: Harmonizome dataset GAD Gene-Disease Associations
Set type: disease
Association: gene-disease associations curated from genetic association studies
Measurement: genetic association by data aggregation from genome-wide association and other genetic association studies

Genes (23):
MBL2, TLR6, TLR2, TLR9, IL6, HSPA1B, TLR1, HMGB1, IL10, CXCL8, MYLK, SERPINE1, IL1B, MMP16, TNF, CD14, IL1RN, ACE, IL1A, TLR4, IL13, F5, FCGR2A

Gene list: puerperal disorders; sepsis; streptococcal infections; systemic infection
disease cluster belonging to disease group infection (Genetic Association Database)
